Organism: Danio rerio
Source: Alliance of Genome Resources disease annotations
Evidence codes: IEA electronic annotation

Associated genes (1):
- hsd17b3: implicated via orthology, IEA based on HSD17B3 (Hsa), Hsd17b3 (Mmu)

Further genes annotated to more specific terms (1):
hsd17b4

Disease: 17-beta hydroxysteroid dehydrogenase 3 deficiency
A pseudohermaphroditism characterized by undermasculinization in males including hypoplastic-to-normal internal genitalia with female external genitalia and the absence of a prostate, impaired testicular synthesis of testosterone resulting in insufficient formation of dihydrotestosterone during fetal development and resulting in pseudohermaphroditism in males that has material basis in homozygous or compound heterozygous mutation of the HSD17B3 gene on chromosome 9q22.
Identifier: DOID:0112248
Synonyms: 17-alpha ketosteroid reductase deficiency of testis; 17-beta-hydroxysteroid dehydrogenase deficiency; 17-Beta Hydroxysteroid Dehydrogenase III Deficiency; 17-Hydroxysteroid Dehydrogenase Deficiency; 17-ketoreductase deficiency; 17-ketosteroidreductase deficiency
Parent terms: is a autosomal recessive disease; is a gynecomastia; is a steroid inherited metabolic disorder; is a pseudohermaphroditism; is a 46, XY Disorders of Sex Development
Child terms with annotated genes: D-bifunctional protein deficiency (1)
